Organism: Mus musculus
Source: Enrichr library MGI Mammalian Phenotype Level 4 2024
Set type: genes associated with a phenotype
Resource: http://www.informatics.jax.org/

Genes (12):
Adamts18, ZNG1A, Plxnb2, Nfia, Greb1l, Chst11, Lzts2, Slc25a20, Npat, Sh3pxd2a, Pax2, Agtr2

Gene list: Double Ureter MP:0011493
